# ARHGAP35 (Rho GTPase activating protein 35)

Organism: Homo sapiens
Source: ChEA3 tissue library, lung
Content: genes co-expressed with the factor in samples of this tissue

Co-expressed genes (300):
CDC42BPB, PRPF8, BLTP2, PRR12, MEGF8, ZNF609, LARP1, HUWE1, PRRC2B, OCRL, HNRNPUL2-BSCL2, CENPB, YWHAG, AGAP1, TEAD1, DYNC1H1, TCF20, CIC, PAFAH1B1, DLG5, JADE3, SP1, SCAF1, CHD3, PIP4K2B,
SMCR8, CAMSAP2, CNOT1, SEC16A, PPP1R26, GSK3B, LMTK2, PTPN11, BAZ1B, TJP1, NSD1, ATP2A2, EIF4B, ATXN7L3, ECPAS, ZFP91, TRRAP, CMTM4, FAM168B, MTOR, GTF2I, GCN1, MLEC, EPB41L1, ATRN,
ARFGEF2, FOXK2, IGF1R, CNOT12, FAM168A, PCNX3, HCFC1, RAB15, DAG1, KLHDC10, CCDC6, ICE1, USP22, MED13L, ZNF592, ZNF768, ACTN4, CANX, HNRNPL, TBC1D16, EIF4G1, EP400, REPIN1, FAM120A, ZNF664,
SREBF2, STRN, SIPA1L3, SUPT6H, HDLBP, ARHGEF11, USP40, TNS3, SLC4A2, FAM20B, AMOTL1, NFE2L1, SENP3, EIF3A, KDM5C, UBTF, ANKIB1, CAPRIN1, CHD8, RAI1, AP2B1, TKT, IPO7, LASP1, CNOT3,
ACACA, HACD2, RGP1, DLST, NCKAP1, G6PD, USP24, CLTC, PEX5, SCRIB, SOX12, TSSK5P, CRAMP1, FBXL19, ZBTB39, GANAB, KIAA1549, HERC2, GPR107, TOP2B, FLNB, CTNND1, PUM2, MPRIP, TRIP12,
AP3D1, KIF1C, ANKFY1, ATXN2L, ANKRD52, PRAG1, SETD7, SMC1A, ACSL3, XPO7, KMT2D, TNRC18, BAHCC1, APP, NCOR2, ZMYM4, ACIN1, ZNRF3, KDM3B, CKAP5, ADCY6, ATXN1L, AKAP11, CD99L2, PHF2,
FEM1B, ANKS6, MAFG, RAD23B, LSM14B, PPM1H, ZFYVE9, RAB11FIP3, STK35, PIGCP1, MFHAS1, XPO1, RFX7, NHSL3, MED14, DNAJC13, KCTD15, ZCCHC14, RABL6, SBF1, LAMA5, PHKA1, USP7, ROCK2, TAOK2,
LGR4, USP9X, TRIM44, CEP170B, MGAT4B, SETD1B, ELP1, PLCB3, U2AF2, SSRP1, CYTH3, KCTD3, BCL9L, TBC1D9B, TMEM94, RBM15B, MYO1C, RP5-862P8.2, ZNF629, MAML1, HNRNPUL1, FSCN2, ZNF865, SMARCA1, GOLGA3,
BAG6, SMARCD1, GBF1, NUMA1, RTL6, INHBB, TAF4, GSR, DAB2IP, PDS5A, ABL1, GLIS2, CREBBP, PLEKHA6, UGGT1, BRPF3, CUEDC1, TOMM70, ABCC1, DHX9, CAMSAP1, MED13, ABR, DOCK1, HTT,
GPRIN2, MAP3K10, INTS1, NEO1, CHD4, AGRN, IARS2, NR0B1, SNX33, ITPR3, ZNF507, ZNF512B, ZNF618, IPO8, PSAT1, RUSC2, OSBP, TRAF7, IQSEC2, SEC24C, RBM27, MPDZ, UBFD1, TEX261, RP5-1187M17.10,
TRIM16, ERMP1, AARS1, WNK1, WWC1, FAM199X, SRCAP, PDXK, PTPRF, SACK1H, LRP5, ZC3H7B, UBQLN4, WASHC5, RCOR1, ZBTB12, RNF40, CDK13, PATL1, TATDN2, CIZ1, HKDC1, PKP4, USP32, SYMPK,
SAMD4B, ESYT2, ALCAM, KMT2B, MYOF, VAV2, ZMYM3, RAVER2, CUL4B, FADS2, SLC38A10, NCOA3, TET3, AP2A1, PCDHAC2, RALGAPB, CPSF7, RBM10, TAF5L, HECTD1, TSPYL5, GJD3, LAMB1, SMG6, UBP1
